Disease: Maturation defect
Species: Homo sapiens
Database: DisGeNET, all sources
UMLS: C0334070
Class: Acquired Abnormality

Score below 0.1, mostly text-mined (43):
- UMOD (uromodulin)
- RUNX1 (RUNX family transcription factor 1)
- CD34 (CD34 molecule)
- CDC42 (cell division cycle 42)
- CDSN (corneodesmosin)
- CREM (cAMP responsive element modulator)
- CTNNB1 (catenin beta 1)
- DMD (dystrophin)
- ELANE (elastase, neutrophil expressed)
- FUS (FUS DNA/RNA binding protein)
- HOXA3 (homeobox A3)
- EIF6 (eukaryotic translation initiation factor 6)
- NGF (nerve growth factor)
- NPC1 (NPC intracellular cholesterol transporter 1)
- NTRK1 (neurotrophic receptor tyrosine kinase 1)
- RHO (rhodopsin)
- RPS19 (ribosomal protein S19)
- S100A4 (S100 calcium binding protein A4)
- SCN1B (sodium voltage-gated channel beta subunit 1)
- SLC2A2 (solute carrier family 2 member 2)
- SNCA (synuclein alpha)
- SRC (SRC proto-oncogene, non-receptor tyrosine kinase)
- STAT3 (signal transducer and activator of transcription 3)
- VTN (vitronectin)
- GFI1B (growth factor independent 1B transcriptional repressor)
- DHX16 (DEAH-box helicase 16)
- NCOA1 (nuclear receptor coactivator 1)
- B3GALT4 (beta-1,3-galactosyltransferase 4)
- FAM20B (FAM20B glycosaminoglycan xylosylkinase)
- NCOA2 (nuclear receptor coactivator 2)
- PRPF8 (pre-mRNA processing factor 8)
- SIPA1L3 (signal induced proliferation associated 1 like 3)
- NCSTN (nicastrin)
- SF3B1 (splicing factor 3b subunit 1)
- SETD2 (SET domain containing 2, histone lysine methyltransferase)
- SBDS (SBDS ribosome maturation factor)
- PAK1IP1 (PAK1 interacting protein 1)
- KMT2E (lysine methyltransferase 2E (inactive))
- LSM2 (LSM2 homolog, U6 small nuclear RNA and mRNA degradation associated)
- ACD (ACD shelterin complex subunit and telomerase recruitment factor)
- DOCK8 (dedicator of cytokinesis 8)
- B3GALT6 (beta-1,3-galactosyltransferase 6)
- MSH4 (mutS homolog 4)
